LIPT1 (Homo sapiens): relations recorded in curated interaction databases

LIPT1 interacts with APP (BioGRID) [PMID 21832049]; CASP6 (IntAct) [PMID 32814053]; DBT (IntAct/BioGRID) [PMID 26186194, 28514442, 33961781]; FOS (IntAct/BioGRID) [PMID 35140242]; HNF4A (BIND) [PMID 14988562]; HPCAL1 (BioGRID) [PMID 33961781]; IFITM3 (IntAct/BioGRID) [PMID 30833792]; KAT5 (IntAct) [PMID 32814053]; LAMP2 (IntAct) [PMID 32814053]; LMO3 (IntAct) [PMID 32814053]; MAX (BIND) [PMID 12808131]; METTL15 (IntAct/BioGRID) [PMID 26186194, 28514442, 33961781]; MYC (BIND) [PMID 12808131]; PALS2 (BioGRID) [PMID 26186194]; PRKCA (IntAct/BioGRID) [PMID 32814053, 33961781]; RP2 (BioGRID) [PMID 33961781]; SETDB1 (IntAct) [PMID 32814053]; SLC25A28 (IntAct/BioGRID) [PMID 30833792]; STAT2 (IntAct/BioGRID) [PMID 26186194, 28514442, 33961781]; SUFU (IntAct/BioGRID) [PMID 26186194, 28514442, 33961781]; TAF1 (BIND) [PMID 12808131]; TPI1 (IntAct/HPRD) [PMID 16169070]; UBR1 (IntAct/BioGRID) [PMID 26186194, 28514442, 33961781]; YWHAG (IntAct) [PMID 32814053].